Organism: Schizosaccharomyces pombe
Source: Gene Ontology annotations
Aspect: molecular function
Evidence codes: IEA electronic annotation

Genes annotated directly (1):
- glt1: enables, IEA

GO term: glutamate synthase activity
Catalysis of the formation of L-glutamine and 2-oxoglutarate from L-glutamate, using NADH, NADPH or ferredoxin as hydrogen acceptors.
Identifier: GO:0015930
Parent terms: is a oxidoreductase activity, acting on the CH-NH2 group of donors
Child terms with annotated genes: glutamate synthase (NADH) activity (1)
